Breast cancer childhood
Homo sapiens, Enrichr library Rare Diseases AutoRIF ARCHS4 Predictions

Set type: genes associated with a disease
Resource: https://amp.pharm.mssm.edu/geneshot/

Genes (200):
ABCC1, ABCD1, ACIN1, ACTR2, ADAR, ADIPOR2, AKT1, ANAPC1, ANAPC2, ANO6, AP1B1, APH1A, ARAP1, ARFGEF2, ARHGAP11A, ARHGEF11, ARHGEF2, ATP13A3, ATXN2L, BCL3, BLTP2, CALR, CARM1, CCAR2, CCDC71,
CERS2, CLUH, CMTR1, CNOT1, CNOT3, CPSF7, DAZAP1, DCAF15, DDX54, DHX37, DHX38, DIAPH1, DIDO1, DLST, DNM2, DOT1L, EHBP1L1, EIF3B, EIF4G1, ELF4, ELL, ESPL1, ETF1, FAM120A, FBRS,
FHOD1, FLII, FLVCR2, FURIN, GAK, GANAB, GATAD2A, GCN1, GUCD1, HCFC1, HDAC1, HDGF, HEATR1, HIRA, HNRNPF, HNRNPL, HNRNPU, HNRNPUL1, HTT, HUWE1, IGF2R, INCENP, INPPL1, INTS1, ISY1-RAB43,
KDM5C, KHNYN, KHSRP, KIAA2013, KIFC1, KLF16, LAMP1, LASP1, LMNB1, LMNB2, LONP1, LRRC59, MAN2B1, MAPKAPK2, MCM2, MCM3AP, MCM4, MCM5, MGAT1, MGAT4B, MLEC, MOGS, MOV10, MSN, MYBBP1A,
MYH9, MYO1E, MYO9B, NACC1, NCAPD2, NCAPD3, NCAPG2, NDOR1, NEMP1, NFKB2, NOP14, NOP9, NPLOC4, NR1I2, NUCB1, NUP153, NUP188, NUP205, NUP210, NUP98, OGFR, P4HB, PABPC4, PACSIN2, PARP4,
PATL1, PBX2, PCK2, PES1, PHRF1, PI4K2B, PICALM, PIEZO1, PLCB3, POLD1, POLG, POM121, PPIF, PPP6R1, PRKDC, PRPF8, PRRC2A, PTBP1, PTPN1, RAB35, RAPGEF1, RAVER1, RCC2, REXO1, RNF169,
RPS6KA1, RTEL1, SART1, SBNO2, SDF4, SEC61A1, SEPTIN9, SH3BP1, SHMT1, SLC38A10, SLC43A3, SLC4A2, SMARCD2, SMG5, SP1, SPAG5, SRCAP, STAT6, SUPT6H, SURF4, SZRD1, TACC3, TAOK2, TBC1D2B, TEP1,
TGOLN2, TKT, TLN1, TMBIM1, TNIP1, TOPBP1, TRAPPC10, TRIM25, TRIM28, TRIP12, TRRAP, U2AF2, UBR4, UBTF, UGGT1, UPF1, USP12, USP19, VASP, WDR1, WDR81, XAB2, ZC3H12A, ZDHHC5, ZNF592
